Organism: Homo sapiens
Source: Harmonizome dataset Klijn et al., Nat. Biotechnol., 2015 Cell Line Gene Expression Profiles
Set type: cell line
Association: gene-cell line associations by differential expression of gene across cell lines
Measurement: gene expression by RNA-seq

High expression (1639):
C4orf36, HSD17B7, RMP64, DHX16, ALAS1, DDX39B, SAE1, GTPBP10, GK, EIF1, GTPBP8, GPLD1, ZNF180, ATP6V1G2-DDX39B, AGTPBP1, LOC341056, DRC9, LSM2, PIGA, MTMR7, PRR3, XRN2, RBM44, GYG1, UBXN2B,
SNHG32, MTHFS, BATF3, ST20-MTHFS, COASY, RPS19, CCDC9, TXLNG, RPP21, MLX, HCG11, RPL27, CNTD1, DNAJC7, BRCA1, WDR41, EXOSC5, CSGALNACT2, DDX59, BBS9, PSME3, SBNO2, TCEANC, FLOT1, NAE1,
CSNK2B, ZSCAN12, BECN1, NFIL3, NEK4, HPF1, FKBPL, PCNX2, PPP5D1P, RASA2, THUMPD2, CDC27, OXNAD1, EIF2S2, FYCO1, MRPS18B, LOC100506499, LOC100134822, VPS25, RPEL1, RNF5P1, SRI, SNORD52, TRIM39-RPP21, CWC27,
PRR19, GPANK1, CEP120, KIF27, DBF4, PCIF1, MISO1, NT5C3B, LOC100133331, ODC1, EML2, SLC25A12, CRSP8P, NUP54, PSMC6, CHSY1, ANAPC10, PAFAH1B3, RPS16, INAFM1, OVOL3, DICER1, GBP2, ZNF25, PPP5C,
RNF5, LOC390937, CDK5RAP2, LOC100132287, SNORD48, PGS1, IGFLR1, XRCC1, COPS2, MKRN2, HERC5, DCP1A, MITD1, ZNF23, PGBD1, STAT3, COQ10B, RPS27, ZC3H8, SMG6, PRRC2A, KIF15, TMEM68, USP32, RLIG1,
GLUD1, FCER1G, CCDC34, CCT6A2P, SLC26A4, GTF2H4, MAPK14, MCCD1, DHX8, GRPEL1, GMNN, MIR3655, MXD3, EIF2S3, PSMC3IP, TGS1, CMSS1, AARSD1, SMPDL3A, POLR1H, TNKS2, VPS50, ZNF674, NELFE, KYAT3,
PPP2R3C, SNRPD2, MRPL22, NAIF1, VPS37A, ZFAS1, LARS2, SYMPK, TMEM225B, EXOSC7, ZNF322, PSMD8, EXOG, SOCS3, SNORD12C, DNAH14, FRA10AC1, RAB28, MIR4707, KIRREL2, LOC644762, WNT3, CGGBP1, CCDC71L, CCDC59,
DIMT1, POLA1, MIR4426, VAMP4, EFTUD2, FLJ44635, NSMAF, CENPK, POC1A, TMEM38B, SKA1, SNORA50A, ZNF45, SKIC2, SLC22A1, LOC285074, KBTBD2, LOC100130691, SNHG28, LINS1, KLHL11, SLC51A, MGC16142, TMEM260, CASP4,
FCRLB, ZSCAN9, DYSF, ZBTB46, MIR4263, NTPCR, TANGO6, ERCC1, EFCAB11, TSEN15, APOO, GEMIN7, RBM48, FLOT2, MBTPS2, PLRG1, KPTN, MNAT1, NOL10, PTPN2, ZCCHC10, RBAK-RBAKDN, KLHL10, ABCF1, KRIT1,
BCL3, GDPD1, CCZ1, NMI, GEMIN8, IL1RAP, ABCE1, STRN4, ARAP2, NDST2, PRELID1, GALM, NSUN6, MFF, CSNK2A2, KIAA0825, RBM27, UTP4, JAK3, INTS10, PEX1, AOC2, MRPL39, ZNF527, ARIH2OS,
SOS2, HIGD1B, ZNF546, FBXO5, PCNX1, SUPT3H, SGO1, TRNT1, RPP30, LIMK2, ZNF391, EIF1B, LARS1, ARL5B, DCTD, U2AF1L4, FAM133B, UTP15, GATAD1, ZCCHC4, TAF9, SWT1, MTRR, SLC25A26, CNFN,
PSMA6, GRPEL2, MRPL45P2, SUMO1P3, RFT1, SYTL3, NEIL3, SLC25A37, ERI1, TAF1A, STAT5B, SDCBP, RPS3A, ARIH2, FBL, RNF7, AHI1, EIF2S1, LOC389765, SNORD15A, ADAM19, GNL1, FARSB, PARGP1, ERO1A,
MIR877, GSAP, CCDC66, H3-5, DHX35, MYOM1, SNHG15, CCND3, LSM6, RPL22L1, TFAM, ZNF184, LOC100093631, RUMY4, SNW1, GUSBP2, CCDC125, CCDC43, TSLIG3C, GNAL, NMT1, CCNH, TMEM182, NOMO3, COX19,
CDK6, CRNKL1, EID2, SNRPE, GABPB1, NIP7, MIR1244-2, RIOX2, LOC728730, LOC729737, SEPTIN7P2, MAT2B, TZMP1, ARHGAP19-SLIT1, TOMM20L, ZSCAN26, HAUS4, MYBPC2, THOC3, BCLAF3, METTL6, ACVR1B, SLC25A40, OSER1-DT, DMAC2L,
RBAKDN, PP2D1, TDP1, MAGOH, MOSPD2, GTF2H2C_2, ZNF227, VPS4A, C18orf54, C6orf136, CCZ1B, ZNF526, DPH3, MRPL42P5, RB1CC1, POLR1G, WHAMMP3, PSTK, HEATR1, GTF2H2, OPA3, NDUFAF5, BPNT2, CFAP20, NOC3L,
CPD, ABT1, COMMD10, ALKBH2, SLIRP-OT1, SAT1, EPB41L4A-AS1, NPHP1, SRFBP1, RPL35A, CEBPZOS, TPT1, NSUN3, NDUFAF2, WDR36, SLC16A1-AS1, ACAD11, LOC727896, TIMM50, C10orf88, LOC100506023, TMA16, FANCB, ERCC8, ARL13B,
ARHGAP19, RBM22, LOC100506083, LSM5, PDE4D, SNHG33, SH2D2A, LINC01588, ZNF574, THG1L, ENOX2, CFAP69, RPS20, RPS6KA3, YARS1, MTREX, KATNBL1P6, TRIM38, ISY1, LOC100132272, WHAMMP1, ARB2A, GSK3A, ZNF197, EIF3K,
ISY1-RAB43, PDE4DIP, MRPL47, L2HGDH, MCTS2, IK, EIF1B-AS1, RFC4, PPP2CA, RFXAP, ARL2BP, METTL5, TVP23C, ACP1, PDRG1, HCG18, POLR1HASP, RNF138P1, EID2B, THAP6, NME9, STARD13, NAA15, C17orf75, BBS7,
PLGRKT, CDADC1, TAF3, DUSP12, WHR1, TXNRD3, BCL2A1, PRH1, TAF1B, AURKC, POLE2, WDR38, VRK1, NAMPT, VARS1, CCHCR1, DHX36, LOC654841, TNFSF10, DENND2D, MIR4737, RETREG3, BACH1, RPL19P12, TNFRSF10D,
GZF1, PTPN13, ZNF22-AS1, IRF2, COX10, HSPA9, PMS2, SMG1P7, RAPGEF4, BLOC1S2, MIR1182, POLR2I, ACAP1, ZKSCAN8, TIPRL, PFKFB3, GFM1, CA5B, LYAR, TRDMT1, ANAPC1, ACVR2B, POLR1F, ZFP90, ZNF780A,
MIER3, WDR89, NATD1, SPCS2P4, TAF1L, GUF1, HACL1, FRMD4B, AZIN2, MTHFD2, FAM86FP, RPGR, OGFOD1, NACA2, PCCA, TRAF3IP2-AS1, HELB, TAF7, MRFAP1, PRPS2, SMIM11, CCDC148, SERPINB1, UTP11, SMG1P2,
EGR2, RPS7, RAD51C, UBA5, E2F3, DHPS, ARL13A, DXO, CCDC138, MPPE1, PRPF39, CCDC91, ZNF37A, TAS2R68P, RTRAF, PRPS1, STING1, RPL23, CSNK2A3, ATAD1, RPL17, NOAZFP, CUL3, MAPK11, SPC25,
LOC400590, UPP1, RAD9B, GTF2H2C, RPL21, MIOS, SIPA1L1, ZBTB32, EEF1AKMT1, ZNF875, ZNF280C, PCNP, TAS2R20, ZNF333, IL4R, RABAC1, EXOSC1, PARP11, NSL1, FBXL13, CD274, CMC1, ARL6, HUS1, PIGY,
SERTAD1, LAGE3P1, RP9P, TIMM9, LYPLA1, ZFX, DPY19L1P1, NUF2, IFITM2, NFKBIL1, CKLF, DNAH17, AZI2, UBQLN2, ZNF619, ARL4A, METTL9, ACTR8, ZDHHC4, CBFB, RPL36, SERPINE3, ENTPD7, FCF1, TRAPPC2,
KCTD9, MIX23, KATNA1, PLSCR1, SDHAF4, KLHL8, TBCA, DDX19B, RBL1, ZKSCAN4, MIR2277, ANKIB1, UBLCP1, SNHG8, TRMT11, POC1B, CEMIP, PSMC4, MAK, MRPL10, CTNNBL1, ADPRM, PHYKPL, ALG9, CKLF-CMTM1,
ZRSR2, MARK4, ATR, THSD1P1, FTCDNL1, KDSR, HNRNPA3P1, PRELID3B, CFAP53, NMD3, RABGGTB, YBX3P1, RPL37A, CKS1B, LENG1, KATNBL1, UBA6-DT, CEP135, BLOC1S6, DNAJC24, RAD17, CWC22, IFT52, SEC31B, ZNF19,
HEATR3, PDS5B, KAT6A, SEPTIN7, NREP, FDXACB1, RPS9, VARS2, CDK8, CALCOCO2, RGS16, CIAO2B, PLD1, ALKBH3, BHLHE40, PTCD2, TRIM27, ZBTB43, DCAF17, MED6, HAT1, AOC3, NAF1, EXOSC8, TIGD4,
BLOC1S3, CRBN, KCTD6, LPCAT3, CNEP1R1, YY2, ZNF22, ACBD6, IDH3A, RABL3, BLOC1S5, FAHD2B, FAM89A, ETF1, CMTM1, ABHD18, HPRT1, LRRC46, ODAD4, DKC1, PRKX, TMEM81, SNORD18B, SNORD38B, HNRNPA1L2,
RPL17-C18orf32, RPSA, PDCD2L, MYNN, HDIP1, USP16, C19orf73, UCHL5, DDX50, DORIP1, VPS8, IFI35, RNF138, E2F6, MTMR6, RBM18, CDKN2D, CCT8, INE2, TAS2R19, MTUS1, CFAP97, C9orf72, ZNF565, HNRNPA1P10,
DDX6, RORA, MRPS23, TBC1D15, GARS1, SLC1A5, BRD7, LSM12, CDRT4, GPATCH2, PREX1, FBXO38, KTN1-AS1, SMC5, CHST11, RAD51L3-RFFL, TERF2, USP2-AS1, GEMIN2, NBR1, TTC4, ATP5F1EP2, LRRIQ3, STARD4-AS1, RPA2,
GAS5, LOC100505932, ZKSCAN8P1, KSR1, TVP23C-CDRT4, ZFR, PSTPIP1, CDC26, SOCS1, ENKUR, RUMY2, PMS2CL, BABAM2-AS1, NUDCD2, MRPL3, EEF1E1-BLOC1S5, PRIM1, MLH1, ZNF576, KIN, LOC344967, SNORD49B, ZNF385C, GNG10, LOC493754,
SNORD84, STX16, CPSF2, KCNH4, MROH7-TTC4, ANP32AP1, STAG3L4, CHD1, ACOT13, ZNF354B, COG2, RALA, NAPA-AS1, SNORD80, TIMM23B, PSMD14, LDHAL6A, LRIF1, CA5BP1, DDX52, SNHG5, IQUB, FBXO17, ZNF2, CPNE1,
SLC71A3P, RPL5, DNAJC25, KIF9-AS1, MTHFD1L, CSTF2T, PA2G4P4, MCTP1, WWOX, TYW5, NDUFAF4, PRDM12, SRD5A3, ATF3, RPL36A, CEP112, UTP18, TANK, SLC9B2, NRF1, SLC7A6OS, FKRP, CARS1, LOC100507071, HSPA1L,
RPRD1B, PMS2P5, AASDH, RHEBL1, ZNF815P, MECR, SMARCE1, CCDC102A, SINHCAF, SNORD24, RUNDC1, CNOT1, PKD1L3, KANSL2, C6orf62, SYN1, DNAJC19, RPS6KB1, SPATA7, TXNL4B, ZSCAN32, GUCA1B, SNORD42B, CCDC61, ETFRF1,
HAUS7, SLC10A7, GINS3, UQCRBP1, MORN4, ATF1, ARHGEF6, RHBDD1, LOC100507250, PAIP2, RPL23P8, ZNF624, SDE2, CDCA7L, PRPF38B, H2BC13, AEBP2, KIFAP3, DCP2, NUFIP2, DYRK4, SPRYD7, NRM, PSMD6, DCAF4,
MDC1, STAG1, TSGA13, KLHL28, PMS2P4, RFFL, CETN3, LRR1, AKAP7, LINC01023, DCUN1D5, GLMN, CISH, TDP2, RUMY1, LIMS1, LRRC40, CAMLG, CAPN12, CDC25C, SNORD63, MARS1, DDX21, PPAT, ALKBH1,
NKAPP1, ZSWIM6, CNOT10, SRA1, APOM, NPHP3-ACAD11, EXOC2, NXT1, NTAQ1, PLEKHA8, GET1, DPY19L1, GPN1, CENPH, DTD2, PALS2, DYNC1LI1, SDAD1, LTN1, LOC648771, ITGAX, ERCC4, ZNF507, ZNF317, GFOD2,
CEBPG, ZKSCAN1, OMA1, TOP1, GEMIN8P4, SUGCT, ABHD16A, DTWD1, CDK5RAP1, LDHC, SLF1, RANBP6, UBE2MP1, SREK1IP1, DLGAP5, CIDECP1, RPL15, BCL6, RAB5A, CACNA2D2, MAPRE1, CREB5, RNF39, ZXDC, DNAJA4,
LOC441242, NACA4P, SPOP, KIF2A, SHKBP1, CCNA2, PPP2R2A, RPL3, RRM2, GRIK1, MC1R, SGF29, DHFR2, NUP93, YIPF1, FOXD2-AS1, ZNF77, TTBK2, SNF8, TLR1, TTC21B, CFAP210, MRPS9, SLC19A2, DNAJC25-GNG10,
SRRM5, TRIM39, NUTF2, HSP90AB3P, SNRPF, ZNF410, GADD45A, SBDSP1, TSTD2, N4BP2L1, RNASEH1, LOC100652897, NUDCD1, SMARCAD1, EEF2, GART, NAA25, PAPOLG, FEM1C, PRR4, ABITRAM, ARID3C, PDGFA, DCAF1, MIR3654,
UBE3A, PAF1, FIP1L1, EXOSC9, MIR4700, CYP27B1, CSRNP1, GAB3, TP53RK, FASTKD3, ACMSD, QKI, MRPL15, ARID5B, SNORA41, DDX10, NOB1, BGLAP, MIDN, SNHG29, CSNK1A1, ABCA17P, PTENP1, TEX19, TRMT13,
RPL32P3, WDPCP, SMYD2, IL6R, NDUFAF7, ZBTB21, TASOR, DYNC2LI1, KLHL12, SP4, TATDN3, CYB5R4, CALM3, ZCRB1, DNAJC17, FRG1, THAP1, PCGF6, MIR4271, ZNF57, CFAP298, RBFOX3, PAG1, GTF2H3, DDX19A,
DEPDC4, ANP32CP, WARS1, ZNF146, MIS18A, FBXO22-AS1, FBXO22, LZTFL1, ZNF678, PTER, ETV1, PUS3, PFDN4, EEF1G, CDKAL1, GPATCH8, ORC6, LOC646903, PCBP1-AS1, SLC4A1AP, FBXO33, SP140, SNORA71B, PHF11, AASDHPPT, ATP1A3,
HBS1L, UBXN7, RPL39, NANP, GLUD2, TMEM231, PTPRG-AS1, TADA1, ZNF484, BBS10, CORT, CTSL, PIH1D1, SNORD59B, HS6ST1, PSMB3, LOC554249, MND1, STX18-AS1, IRAG1, SMG9, COA1, GNPDA2, PDZD2, LIN7C,
CATSPER3, PACRGL, EIF3C, RPL18A, PDHA1, HDAC4, RBAK, BBC3, ERCC2, ZNF564, IFI16, FRY, RNF2, KCNIP4, LOC256880, ANKRD40, TUBE1, CCNT1, SNORA29, TAF1A-AS1, LOC100289361, CNP, PBX2, VBP1, DNAJC27,
INTS15, ANGEL2, ZNF428, CCDC97, SKP1P2, RASGRP4, NAP1L1, BCAS2, TRA2B, SMCO4, ZMAT3, CMTM7, SLC4A7, SNORA21, LGALS8-AS1, MIR4741, UMAD1, UTP6, METTL18, ZNF485, VPS35, PIBF1, MTRF1L, CWF19L1, PRMT3,
RBM8A, ETHE1, HINT1, YOD1, PAQR3, EIF3CL, SNX2, HMMR, EIF1AX, RPL31, ZSCAN16, UBXN2A, MRPS31, CEBPZ, MPLKIP, GAS5-AS1, CRACD, RPL24, TTI2, TRAPPC11, SMIM7, LTV1, MSL2, CHAC2, CPSF3,
MIS12, RPL13AP5, RPL6, SLF2, SCRN2, TIMP1, MORC3, RAD54L2, LYRM4, SNORA31, SNORD58A, MICU2, TMEM183BP, TYW1, FABP6, RADX, POT1, RBM43, CHUK, KIF2C, SPCS2, RAP2C, UBE2D1, AKAP8L, POLR1B,
STX8, FHAD1, CDKL3, FOSL2, LOC100507346, HMGN4, CLDND2, CD99P1, SNX5, LINC00526, LOC100293044, NEDD1, SYF2, FYTTD1, DNAJC9-AS1, METTL2B, YIPF4, TBCE, DNAJC18, NPIPA5, PDCD6IP, SLA2, FAM234B, SNORD54, TAB3,
LIPT1, RBM34, HCCS, NT5C3A, RSL24D1, DTWD2, PYROXD1, CCNG1, PSENEN, SLU7, SAXO4, SERPINB8, IMMP1L, MSH5, ARIH1, MCMBP, AURKB, EFCAB7, ZNF846, TENT2, ILF3-DT, SELPLG, MRPL19, RRP8, MPIG6B,
NDUFA13, ATP11C, UBE2T, TCEA1, JUNB, SRP54, DYNLRB1, CAAP1, NIBAN1, STARD7-AS1, FGF7P3, SNHG17, TRIAP1, HEATR6, PLAG1, RPS10P7, ZNF658, FLT3LG, NUDT21, ACVR1C, CRADD, PPP2R5C, CHRD, TRIM26, RPS14,
AEBP1, C16orf46, EFCAB13, TMEM161B, TTC5, IPO11, ZNF561-AS1, DMAC2, LINC00997, UBE2D3, ARID5A, KLF9, SLC4A5, NDUFA9, FAM20A, TOP1P1, SNHG9, LOC100506674, ACSL4, MRPS10, ESD, UHRF2, DDX18, PFKFB1, TUBG1,
LYRM1, URI1, SNORD95, SARNP, KICS2, ZNF833P, LOC100287497, CTCF, MTX2, KCNJ14, KIF4B, ST20, TAF8, TIMM8A, NIPSNAP2, POC5, KDM6A, RHOT1, SAAL1, SNAPC1, ACLY, FP6628, H2AC20, COA8, PMS2P2,
TRIT1, HLA-F-AS1, HSP90AB2P, CNOT8, PDE12, GNL3, RPS3, NUP210L, PIGU, RRP12, ABCG5, NIN, ZNF740, TMEM185B, GPN3, RPS27A, LOC100049716, TREX2, RPL38, MIR4720, ZC3H14, TGDS, CDK7, PMS2P1, NFKBIA,
ZFP36, GMPS, CHCHD2, ARSK, C14orf119, GRAMD1C, TMEM128, FBXO48, NSMCE1, ZNF202, UBE2V2, LDAH, RP9, CMTR2, ZKSCAN3, DRAM2, TMEM126B, DDX46, TBC1D2B, DNAH11, HAX1, IRGQ, BNIP1, FHIT, TMEM268,
SSB, ZSWIM3, ZNF224, MRPL42, SIN3A, METTL22, BORA, PDK3, MRPL37, LINC01144, TAX1BP1, IGF2BP1, MOB4, TMEM42, RPS25, SCCPDH, SFXN1, IRAK4, ZNF473, HOMER1, LZIC, LOC100507656, LEAP2, KRABD4, KDM4C,
SLC25A14, MYO1G, ZBTB11, SPATA24, PNPLA8, ZMAT2, NFYB, MAN2A1, ATG4C, TMEM126A, NDUFA6-DT, TMEM145, UBA6, PDP2, RPL9, SNRPA, DPAGT1, MAK16, DTX3L, RIF1, MAN1C1, COIL, ZNF24, FANCF, LINC01128,
ADAT2, UGGT2, SRP72, STON1-GTF2A1L, MIR564, MED8, MRPL54, RPF1, POLR2M, SMIM20, MID1IP1, FAM24B-CUZD1, KGD4, STOML2, LOC100132352, SLC2A3, LMBRD1, SNORD12, TTI1, FBN1, IFITM1, ZFYVE28, SNORD58B, GPBP1, IFT74,
SRP54-AS1, ZNF445, NDUFB8, CEBPB, STX17, DENND10P1, MON1B, CYCS, TIFA, ACSL1, SDHAF3, ASTE1, EML2-AS1, KIAA1328, TTLL11, SNRNP27, RAB5C, NAPA, EEF1E1, NUP43, CRLF3, LOC100506844, DHRS13, RACK1, CDC23,
GORAB, INTS7, C1orf74, IL15, MMADHC, ACAA2, PHKA1, SSH1, PHLDB3, CMTM3, TNFSF13B, SNX11, THUMPD3, ARF2P, RPA3, DDX28, TIPARP-AS1, NUTM2A-AS1, CRHR1, RALGAPB, RAD51D, LOC646999, PM20D2, ARHGAP11B, WDR43,
TOP1MT, TMEM170A, AMPD1, ZBED3-AS1, PPP2R5E, CHTOP, TSTD3P, SMIM26, MTG2, RBKS, SNORD15B, NUFIP1, ATXN7L3, DYM, RPL14, SNORA9, CCT4, PPP1R7, KRT10-AS1, MAP2K5, ASPM, MCMDC2, OPA1, NBR2, ESF1,
RNF19B, CCNK, ZC2HC1C, LAT2, CHCHD4, EIF4E3, RANGRF, NEK1, AUH, SIPA1L2, PABPC3, SLC12A2-DT, MIR4453, NMB, PHOSPHO2, TENT5C, ATAT1, LOC100507599, RPLP0, HSP90AA4P, RPS17, IER2, PRDM4, PDCD7, HELLS,
NARS2, AP4S1, ID2, ATIC, LOC100507634, HECA, CEP83-DT, SNORD68, SARS1, CMA1, WDR12, DMC1, MAGI2, PPP1CC, NDUFS4, CHCHD7, INAFM2, NKX3-1, IGIP, RPUSD3, KLHL15, SNORD51, HPCA, SEC61G, FERRY3,
TUBGCP3, SUCLG2, SMYD3, SNX4, LOC100129781, SLC25A36, NUP107, TBX21, ASPHD2, MRPL36, ADCY7, COMMD8, COPS3, RAD50, PTPRCAP, CCDC174, IL17RA, ECE2, SCNM1, UBL7-DT, MIR630, RPL29, BTF3, ZNF490, TMEM229B,
ZSCAN29, LOC100133091, SIRT4, FABP5, MIR3658, SMC6, TBK1, ZFP1, REEP2, HSPA14, MIR761, TNFAIP8L2-SCNM1, LOC100507670, TAF1D, FARS2, CDIPTOSP, LEMD3, CGRRF1, KLLN, ZNF230, NOP58, SF3B6, USP25, IDH1-AS1, C21orf91-OT1,
PTCH1, BRIX1, ZNF543, MSH5-SAPCD1, LINC00852, PFN4, LCP1, CEPT1, IQCB1, PEX12, DHDH, ERH, SNORD67

Set: SU-DHL-1
